T-helper cell differentiation
Rattus norvegicus, Gene Ontology annotations

The process in which a relatively unspecialized thymocyte acquires specialized features of a T-helper cell.

Identifier: GO:0042093
Synonyms: helper T cell differentiation
Parent terms: is a CD4-positive, alpha-beta T cell differentiation
Child terms with annotated genes: T-helper cell lineage commitment (13); T-helper 1 cell differentiation (16); T-helper 2 cell differentiation (7); T follicular helper cell differentiation (11); T-helper 17 cell differentiation (12)
Aspect: biological process
Evidence codes: IEA electronic annotation; ISO sequence orthology; ISS sequence or structural similarity

Genes annotated directly (7):
- Rorc (RAR-related orphan receptor C): involved in, ISO
- Ifitm3 (interferon induced transmembrane protein 3): acts upstream of or within, ISO
- Ifitm2 (interferon induced transmembrane protein 2): acts upstream of or within, ISO
- Ptger4 (prostaglandin E receptor 4): involved in, ISS; ISO
- Il12b (interleukin 12B): involved in, IEA; ISO
- Pdp2 (pyruvate dehydrogenase phosphatase catalytic subunit 2): involved in, ISS; ISO
- Atp7a (ATPase copper transporting alpha): acts upstream of or within, ISO

Further genes annotated to more specific terms (41):
- Tmem98 (transmembrane protein 98)
- Stat1 (signal transducer and activator of transcription 1)
- Slamf6 (SLAM family member 6)
- Batf (basic leucine zipper ATF-like transcription factor)
- Spn (sialophorin)
- Men1 (menin 1)
- Kmt2a (lysine methyltransferase 2A)
- Stat4 (signal transducer and activator of transcription 4)
- Gpr183 (G protein-coupled receptor 183)
- Il21 (interleukin 21)
- Il18r1 (interleukin 18 receptor 1)
- Irf4 (interferon regulatory factor 4)
- Ly9 (lymphocyte antigen 9)
- Entpd7 (ectonucleoside triphosphate diphosphohydrolase 7)
- Il6r (interleukin 6 receptor)
- Otud5 (OTU deubiquitinase 5)
- Myb (MYB proto-oncogene, transcription factor)
- Mtor (mechanistic target of rapamycin kinase)
- Rc3h2 (ring finger and CCCH-type domains 2)
- Icos (inducible T-cell co-stimulator)
- Relb (RELB proto-oncogene, NF-kB subunit)
- Lef1 (lymphoid enhancer binding factor 1)
- Gata3 (GATA binding protein 3)
- Il10 (interleukin 10)
- Icoslg (inducible T-cell co-stimulator ligand)
- Il4 (interleukin 4)
- Stat3 (signal transducer and activator of transcription 3)
- Bcl3 (BCL3, transcription coactivator)
- Stat6 (signal transducer and activator of transcription 6)
- Nfkbiz (NFKB inhibitor zeta)
- Sema4a (semaphorin 4A)
- Cracr2a (calcium release activated channel regulator 2A)
- Foxp1 (forkhead box P1)
- Hmgb1 (high mobility group box 1)
- Rora (RAR-related orphan receptor A)
- Pik3r1 (phosphoinositide-3-kinase regulatory subunit 1)
- Tbx21 (T-box transcription factor 21)
- Tbk1 (TANK-binding kinase 1)
- Il6 (interleukin 6)
- Rc3h1 (ring finger and CCCH-type domains 1)
- Ascl2 (achaete-scute family bHLH transcription factor 2)
